Organism: Mus musculus
Source: Alliance of Genome Resources disease annotations
Evidence codes: IEA electronic annotation

Associated genes (1):
- Ndufs2 (NADH:ubiquinone oxidoreductase core subunit S2): implicated via orthology, IEA based on NDUFS2 (Hsa)

Disease: nuclear type mitochondrial complex I deficiency 6
A nuclear type mitochondrial complex I deficiency that has material basis in homozygous or compound heterozygous mutation in the NDUFS2 gene on chromosome 1q23.
Identifier: DOID:0112066
Synonyms: MC1DN6
Parent terms: is a autosomal recessive disease; is a nuclear type mitochondrial complex I deficiency
